Organism: Homo sapiens
Source: miEAA, miRWalk Diseases mature

microRNAs (13):
hsa-miR-26a-5p, hsa-miR-98-5p, hsa-let-7f-5p, hsa-let-7g-5p, hsa-miR-29c-3p, hsa-miR-29b-3p, hsa-miR-223-3p, hsa-let-7i-5p, hsa-miR-146b-5p, hsa-miR-483-3p, hsa-miR-574-5p, hsa-miR-155-5p, hsa-let-7d-5p

microRNA set: Asthma
